Organism: Homo sapiens
Source: GeneSigDB
Tissue: Lung
Study organism: Human
Platform: RT-PCR
Source paper: PMID 15905330, Table11

Genes (17):
- ACTL8 (actin like 8)
- ADAM29 (ADAM metallopeptidase domain 29)
- CCDC33 (coiled-coil domain containing 33)
- CT45A2 (cancer/testis antigen family 45 member A2)
- CT62 (cancer/testis associated 62)
- EPPIN (epididymal peptidase inhibitor)
- IHO1 (interactor of HORMAD1 1)
- KMT5C (lysine methyltransferase 5C)
- NLRP4 (NLR family pyrin domain containing 4)
- PASD1 (PAS domain containing repressor 1)
- PRSS54 (serine protease 54)
- RBM46 (RNA binding motif protein 46)
- RP11-10O22.2
- RP5-942I16.1
- SPMAP2 (sperm microtubule associated protein 2)
- TSSK6 (testis specific serine kinase 6)
- TULP2 (TUB like protein 2)

Signature: Lung_Chen05_20genes_Ctgenes
Table 1.Cancer Testis genes and their expression in normal tissues 
